Organism: Homo sapiens
Source: ChEA3 tissue library, upper GI
Content: genes co-expressed with the factor in samples of this tissue

Co-expressed genes (300):
ERVW-1 FBXO15 KIAA1328 TFPI ZNF37BP KYNU CCDC144BP FAM241A ZNF280D CFAP69 PATE2 RPAP2 RP11-124L9.2 SZT2 AP002962.1 ALPK1 DDHD1 NOPCHAP1 ACBD7 ATXN3 INTU PUS7L FSIP2 RP11-536C10.3 ADAMTSL3
CFAP54 RP11-749H20.3 SCLY CLN5 SMAD2 CCDC144A SAG FCRL5 TMEM45A XAF1 CYP46A1 ATP9B FAM228B NXPE3 ZNF527 TPH2 CCDC169 WDPCP ADAM32 FAM111B ABCA9 MIPOL1 ZNF493 C2CD3 PLIN5
PDE4DIP SLC2A5 CHST12 ASB3 SYTL2 CCDC122 TRAPPC3L NQO2 LRRC74B TMEM212 GNRHR2 SRD5A1 ZNF121 PCDHA4 ADAMTS4 BLOC1S6 IGHVII-30-43 FRK TTC7B MCF2L2 GBP4 MPV17L B4GALNT2 SHISA9 PIEZO2
SHPRH SULT1B1 TOR1AIP2 ZC3H11D RO60 CYSLTR1 ZNF37A SCD5 A1BG CEP43 HLA-DQA1 LPAL2 AMY1A CFLAR KLRD1 CSMD3 TPRXL L2HGDH ABCC9 SCAND2P NEDD4 TCAF2 RILPL2 AC131056.6 EFCAB8
DDX6 FAR2P1 TTC39B ZNF774 TMC2 AMY1B COL19A1 ACSM2A PSG6 SLFN12L FABP7 GOLGA8G SRGAP2B REL RP11-10O17.1 MYO9A HELB MAB21L3 ZNF562 TCP11L2 GCM1 GUCA1C ANKRD20A8P SOD2 DR1
TFDP2 C4BPB ZBTB37 MYO15A NUGGC RAB2B MTRFR SPTLC3 LRRC37A PGBD4 ACOT11 AC009299.4 KCNJ15 ZNF688 DNAL1 TBC1D8B OR4N2 LPIN1 REXO1L6P ZBTB8B LINC02898 CACNA1A ASTN2 GALNTL5 UGGT2
RPL5P20 ARHGAP28 KCNV1 CPSF2 ABHD12B RP11-266L9.1 TMTC3 RP11-23J18.1 OPHN1 ANKS4B TOGARAM2 EML6 AC008810.1 AL135745.1 SLC9A4 ANKRD26P1 KCNJ3 GOLGA8EP POU5F2 RP11-356O24.1 MDM2 ZNF397 ZNF506 RP11-290O12.1 PGBD2
SPATA6L HTN1 PEAK1 HNRNPA1P54 KPNA5 ANKRD18DP RP3-428A13.1 ANKRD36BP2 SFT2D2 RP11-313J2.1 PBX1 KCNMB1 RPS4XP5 PHC1P1 NTS ZKSCAN3 CT45A8 NAV3 ZNHIT1 GYG2P1 AC008914.1 GUSBP1 RP11-347C12.12 RP11-526A4.1 HTRA4
NTRK3 SPMIP3 ZBTB8A SLC35E3 RP11-591L14.1 RP11-126M14.1 SAGE1 KRT18P35 ATP10B SNX29P2 SELENBP1 DNAJC10 ABRAXAS1 GJA8 PRAMENP TENT5C RP11-274M17.1 TBC1D29P LCLAT1 FER CNTNAP3B PARP15 PHOSPHO1 CYP4F9P C15orf40
RP11-568K15.1 ACSM3 GABRA6 FAHD2A RP11-483E23.9 OR13C5 RP11-62H7.3 CTD-2062F14.2 SLC4A8 GJA9 RP11-451G4.2 IQCF3 SSH1 RP4-673D20.6 HERC2P8 MGAT4EP PPIL6 NAPG NXNL2 ACTR3BP2 INTS6 KLHL34 TSPAN32 ACSM4 ZNF445
MTHFD2P1 LRRC77P HADHAP1 ZNF675 CCDC172 SLC25A37 RP11-368M16.7 CYP3A5 MDH1B XRCC2 NPM1P18 ZNF224 MX2 EEF1DP4 YIPF4 EVC2 KCNE4 SCIN NFX1 SPP2 BMS1P4 SCRT2 POTEM ZNF556 ZSCAN30
BTBD1 EPB42 SDC3 RPL21P122 KLLN LRRC69 KCNJ10 CUL4AP1 CCND3P2 RP11-640I15.2 ENOX2 MYOM1 BLMH GOSR1 RP3-472M2.2 NPM1P40 CUBN CLN3 RP13-643D4.1 AC005255.6 IL5RA TRUB2 CR2 OR5AK3P TAAR5

Transcription factor: ZNF780A (zinc finger protein 780A)
